GO term: MutSbeta complex binding
Species: Sus scrofa
Database: Gene Ontology annotations
Description: Binding to a MutSbeta mismatch repair complex.
Identifier: GO:0032408
Parent terms: is a mismatch repair complex binding
Aspect: molecular function
Evidence codes: IEA electronic annotation

Genes annotated directly (2):
- MCM8 (minichromosome maintenance 8 homologous recombination repair factor): enables, IEA
- MCM9 (minichromosome maintenance 9 homologous recombination repair factor): enables, IEA
